Organism: Mus musculus
Source: Enrichr library ESCAPE
Set type: gene sets from embryonic stem cell studies: binding targets, perturbation responses, interactions and screen hits
Resource: http://www.maayanlab.net/ESCAPE/

Genes (147):
Dab2ip Rnf146 Setd1b Ptgr3 Nedd8 Or2bd2 Cdk9 Dazap1 Smc1a Cngb1 Rbm25 Nts Samd5 Adk Piwil4 Hira Iws1 Trim28 Rbx1 Samd11 Trim16 Eif4a1 Med10 Zfp771 1700067P10Rik
Ehmt1 Eif4g2 Ino80e Xpo7 Or8g34 Cdkn2aip Nipbl Golga7 Ncoa3 Mgam Proser2 Rnf2 Cpsf2 Lrif1 Bcl2l12 Cnot3 Eci2 Sox2 Il6st Rprd1b 3110070M22Rik Metap2 Ssu72 Atox1 Sema4a
Il20 Ms4a6b Syt13 Atg3 Zfp13 Stambpl1 Slc16a11 Hao1 Cul3 Pole4 Cbx1 Thg1l Eya1 Fry Pcgf6 Uncx Tgfb1 Triap1 Cop1 HLA-DPA1 Ggh Yy1 Ing5 Uqcr10 Skic8
Spag7 Syngr1 Or8b39 Pcbp1 Gale Mcrs1 Paf1 Ostf1 Olfr100 Zfp628 Rnase2a Apc Uba1 Pax7 Cnih3 Hoxa7 Or1e21 Pou5f1 Elof1 Acoxl Epdr1 Htatip2 Mtch2 Ppp4c Zfp385c
Zfp219 Or14j3 Pcna Krtap21-1 Eny2 Sprr2i Tekt1 P4ha3 Ift46 Rmnd5a Cxcl9 Fip1l1 Slc19a3 D630039A03Rik Pcid2 Ncapg2 Hnrnpul1 Aldoa Ecel1 Spesp1 Noct Fbxl8 Cpsf1 Zfp759 Ep300
Coq3 Cpsf3 Ctr9 Thoc5 H3c1 Sgsm3 Zfp786 Ino80b Mbd3 Rexo1 Tubd1 Amot Rad21 Eya2 Trmt6 Vamp2 Grk6 Nup188 Mapk14 Eif2s3x Spire1 Plac1

Set: RNAiScreen 19339689
Study: PMID:19339689
